# Immune cell, Ovary, Epithelial ovarian cancer

Organism: Mus musculus
Source: CellMarker 2.0
Tissue: Ovary
Condition: Epithelial ovarian cancer

Marker genes (1):
- Ptprc (protein tyrosine phosphatase receptor type C): experiment (PMID 31049165)

Cell Ontology: CL:0000738
Papers: Interrelations of Sphingolipid and Lysophosphatidate Signaling with Immune System in Ovarian Cancer. Computational and structural biotechnology journal 2019 (PMID 31049165)
